# ZNF225 (zinc finger protein 225)

Organism: Homo sapiens
Source: DoRothEA, low-confidence levels D and E
Confidence scale: A (highest, curated) to E (lowest, predicted from motifs or co-expression)

Confidence E, positive mode of regulation (177):
ZNF701, ZMYM1, ZNF569, HARS2, ZFP69, RBAK, ZNF799, ZNF234, ZNF41, ZNF18, C10orf88, ZNF816, ZNF613, ZNF284, SNRNP48, CMTR2, ZNF776, ZNF502, ZKSCAN5, ZNF133, ZFP3, ZNF510, TGDS, ZNF75A, ASB7,
DNAJC16, SETDB2, ZNF879, ZNF557, ZNF420, SCYL3, TASOR, ZNF829, TRIM68, ZNF268, ACVR2B, ZNF112, ZNF671, WDR5B, LTO1, ZBTB3, ZNF17, ZNF813, PRR3, ZNF570, ZNF211, ZNF212, ZNF845, THUMPD1, ITIH2,
ZNF224, ZNF28, ZNF549, ZBTB34, ANKRD49, MTERF1, ZNF546, ZNF350, ZNF2, ZNF75D, COA5, ZNF43, ZFP30, POLI, ZNF84, PPWD1, ZNF566, ZNF607, RNF34, HELQ, ZNF790, ZSWIM1, ZNF354C, HIF1AN, FSAF1,
SIKE1, ZNF230, TRMT5, ETAA1, ZBTB6, ZNF200, TRMT10B, ZNF419, ZKSCAN7, ZNF436, ZFP82, CEPT1, ZNF623, ZNF383, ZNF223, ZNF222, ZNF253, GPALPP1, TOGARAM1, ZSCAN26, CLK4, ZNF14, ZNF585B, ZNF260, ZNF765,
ZNF286B, ZNF461, SETDB1, ZNF397, TSLIG2, TMEM260, ZNF347, ZNF443, RBM48, BBS10, ZNF283, DCAF17, ZNF37A, ZNF615, ZNF440, C18orf32, PCMTD2, ZNF30, ZNF182, ZNF417, ZNF674, ZNF264, KLHL28, ZNF235, RSBN1L,
ZNF140, UBN2, ZNF616, ASTE1, NOL8, RWDD3, ZNF320, TBP, THAP6, ALG10B, MSL2, ZNF429, ZBED8L, ZFP14, ZNF606, RETREG3, ZNF585A, ZNF527, ZSCAN9, ZKSCAN4, ZSCAN30, WDCP, ERCC4, TEFM, CEP162,
ZNF501, KIN, HINFP, COX11, POLG2, GOPC, ZNF646, ZNF214, ZNF180, ZNF619, ZNF780A, HAUS3, ZNF599, CCDC174, ZSCAN29, ZFP90, ZNF45, ZKSCAN3, ZNF175, TCEANC2, NUP42, ZNF226, ZNF396, GORAB, ZNF836,
ZNF181, PAPOLG
